Organism: Homo sapiens
Source: Alliance of Genome Resources disease annotations
Evidence codes: IEA electronic annotation

Associated genes (1):
- PRICKLE3 (prickle planar cell polarity protein 3): implicated via orthology, IEA based on Prickle3 (Mmu)

Further genes annotated to more specific terms (2):
MECR, MT-ATP6

Disease: Leber plus disease
A syndrome characterized by Leber's hereditary optic neuropathy in combination with other serious systemic or neurological abnormalities.
Identifier: DOID:0111754
Synonyms: LHON plus disease
Parent terms: is a syndrome; is a Leber hereditary optic neuropathy
Child terms with annotated genes: Leber hereditary optic neuropathy and dystonia (1); Leber hereditary optic neuropathy with demyelinating disease of CNS (1)
